branch elongation of an epithelium
Rattus norvegicus, Gene Ontology annotations

The growth process in which a branch increases in length from its base to its tip.

Identifier: GO:0060602
Parent terms: is a axis elongation; part of morphogenesis of a branching epithelium
Child terms with annotated genes: bud outgrowth involved in lung branching (4); bud elongation involved in lung branching (7); primary prostatic bud elongation (2); prostate epithelial cord elongation (3); branch elongation involved in salivary gland morphogenesis (2); branch elongation involved in ureteric bud branching (1); branch elongation involved in mammary gland duct branching (6)
Aspect: biological process
Evidence codes: ISO sequence orthology

Genes annotated directly (1):
- Hoxd13 (homeo box D13): acts upstream of or within, ISO

Further genes annotated to more specific terms (18):
- Bmp4 (bone morphogenetic protein 4)
- Tgfb1 (transforming growth factor, beta 1)
- Tmtc3 (transmembrane O-mannosyltransferase targeting cadherins 3)
- Fgf10 (fibroblast growth factor 10)
- Fgfr2 (fibroblast growth factor receptor 2)
- Yap1 (Yes1 associated transcriptional regulator)
- Shh (sonic hedgehog signaling molecule)
- Fgf1 (fibroblast growth factor 1)
- Med1 (mediator complex subunit 1)
- Spry1 (sprouty RTK signaling antagonist 1)
- Wnt5a (Wnt family member 5A)
- Tnc (tenascin C)
- Esr1 (estrogen receptor 1)
- Areg (amphiregulin)
- Tfap2c (transcription factor AP-2 gamma)
- Spry2 (sprouty RTK signaling antagonist 2)
- Rdh10 (retinol dehydrogenase 10)
- Sox9 (SRY-box transcription factor 9)
